L-seryl-tRNA(Thr) hydrolase activity
Saccharomyces cerevisiae S288C, Gene Ontology annotations

Catalysis of the hydrolysis of misacylated Ser-tRNA(Thr).

Identifier: GO:0043905
Synonyms: Ser-tRNA(Thr) hydrolase activity; Ser-tRNAThr hydrolase activity
Parent terms: is a carboxylic ester hydrolase activity; is a catalytic activity, acting on a tRNA
Aspect: molecular function
Evidence codes: IDA direct assay

Genes annotated directly (1):
- YNL040W (putative alanine--tRNA ligase): enables, IDA (part of aminoacyl-tRNA metabolism involved in translational fidelity) PMID:38869066
